GO term: quercetin 4'-O-glucosyltransferase activity
Species: Arabidopsis thaliana
Database: Gene Ontology annotations
Description: Catalysis of the transfer of a glucosyl group from UDP-glucose to the 4'-hydroxy group of a quercetin molecule.
Identifier: GO:0080046
Parent terms: is a UDP-glucosyltransferase activity
Aspect: molecular function
Evidence codes: IDA direct assay

Genes annotated directly (8):
- DOGT1 (don-glucosyltransferase 1): enables, IDA PMID:15352060
- UGT71B8 (UDP-glucosyl transferase 71B8): enables, IDA PMID:15352060
- UGT73C6 (UDP-glucosyl transferase 73C6): enables, IDA PMID:15352060
- UGT74F1 (UDP-glycosyltransferase 74 F1): enables, IDA PMID:15352060
- UGT88A1 (UDP-glucosyl transferase 88A1): enables, IDA PMID:15352060
- UGT89B1 (UDP-glucosyl transferase 89B1): enables, IDA PMID:15352060
- VTC2 (GDP-L-galactose phosphorylase 1): enables, IDA PMID:18463094
- VTC5 (GDP-L-galactose phosphorylase VITAMIN C DEFECTIVE 5 (VTC5)): enables, IDA PMID:18463094
